Gi/o-coupled serotonin receptor activity
Xenopus tropicalis, Gene Ontology annotations

Combining with serotonin and transmitting the signal across the membrane by activation of the Gi/o subunit of an associated cytoplasmic heterotrimeric G protein complex. The Gi/o subunit subsequently inhibits adenylate cyclase and results in a decrease in cyclic AMP (cAMP) levels.

Identifier: GO:0001586
Synonyms: 5-HT1 receptor activity; serotonin receptor activity, coupled via Gi/o
Parent terms: is a G protein-coupled serotonin receptor activity
Aspect: molecular function
Evidence codes: IEA electronic annotation

Genes annotated directly (2):
- htr1e (5-hydroxytryptamine (serotonin) receptor 1E, G protein-coupled): enables, IEA
- htr1f (5-hydroxytryptamine (serotonin) receptor 1F, G protein-coupled): enables, IEA
